PITX3 (paired like homeodomain 3)
Homo sapiens, ChEA3 tissue library, lung

Content: genes co-expressed with the factor in samples of this tissue

Co-expressed genes (300):
DDX12P RP11-49P4.7 RP11-474G23.1 CTD-2139B15.1 RP11-475E11.9 OR10AE3P AC005307.3 AC006486.9 AURKB ZNRF2P3 AC145212.1 WDR70 CTB-60B18.22 CALR3 VAX2 DAP3 AC006538.4 RP11-109L13.5 RTEL1 KIF4B DHX37 RP5-862P8.3 RPS6KB2 KLF2P3 UNCX
PTCD3 GBX2 MAP3K14 LRPPRC RRP7BP BOLA2P1 KHDC4 WDR4 H2AC3P OR8B9P ABCC11 RCC1 EXOSC3 PMS2P1 AC004987.10 HCG4P5 H2BC13 CTB-14A14.2 TROAP H2AC10P AF131216.1 GPHN CT62 ACAD9 TAF13
AJM1 ADGRF3 HAPLN2 MECR GARIN5A AC018712.2 RBM15 KCNK15 TCHH CDCA3 CHTF18 TEKT4P2 ST7L VSIG8 DAMA-236L13.20 RP11-77K12.1 PMS2P4 RP11-977G19.10 ATXN7L2 EMG1 HJURP PHF20 RP11-96L14.8 UFSP1 RP1-169K13.3
H2BC7 NOP2 C19orf81 CCDC142 RBM19 PEX14 XXBAC-BPG246D15.9 DNAJC11 KCTD13 CTPS1 CCR10 SACK1D ID3 CCDC137 RBM39 RP11-33B1.1 RMND1 ITFG2 DNAAF19 AC141586.5 CRH H2AC11 DDX27 ZNF786 BRME1
H4C16 HOXD11 PPAN MYBBP1A RAD51AP1 H3C8 NOP58 FAM117A PUS7 SEMA4D H2BC15 MAGOHB H4C3 PDSS1 TMEM217 LNP1 IFT80 WT1 RP11-1021N1.1 ADRA2C SYCP2L PSMD1 GJB7 RNGTT PHOSPHO2
DBF4B TRMT11 SLC45A1 MEOX1 RP11-22B23.1 NUP43 GAPDH PUS1 CROCCP2 TGIF1 RBM14-RBM4 HNRNPA2B1 SRSF2 ANKRD63 RRM2 RP11-196G11.1 PIBF1 FIGNL2 RP11-53M11.5 RAD54L TFAP2A TIGAR PAX3 PRPF38B PANK4
DDN UBE2C RPS21 KLF14 MMP17 NAGS RFC5 SMG5 TFPI2 RP1-313L4.4 RP11-209A2.1 NPHP3-ACAD11 ZNF586 USP39 FANCA H2BC4 CDCA2 CTC-512J12.6 SRSF10 THUMPD2 TPM3 FBF1 MNAT1 RP11-140C5.3 TRAIP
AC104532.2 IGHMBP2 NOM1 NUP35 CLNS1A SRBD1 CKS1B CDC6 ADCK5 PMF1-BGLAP METTL1 FBXO47 FOXL2 UNC93B4 DLX2 DDX31 H4C8 ZNF767P PMS2 ALG8 ANAPC7 SPMAP2L RAD1 RP11-613H2.3 CGAS
RP11-446E24.4 GATA4 RNF216 DNAJA1 IGF2BP3 GDF9 WRAP53 POLR2A RP1-34B20.21 FAM86GP DCUN1D4 TAF2 TRPC4AP ARMH4 AL121578.7 ACTR3B H4C5 CTD-3105H18.16 MATN1 PRKDC SOX3 MELK TFAP2C POLR1E PRPF18
RNF121 ANGPTL6 NOS2P1 C5orf34 NDOR1 RP5-874C20.8 CIP2A RARRES2P11 PTPN1 ARHGEF39 ZNF775 ARL14 SART3 DIAPH3 NPY RPS15 MORN1 CEP128 RP11-20I23.3 KCNC3 TMEM259 FZR1 ISL2 FAHD2A ZNF852
PKMYT1 INO80B PPIA DCAF8 MRPS30 C1orf122 FAM86HP RRP9 CTD-2583A14.10 ABCB8 RP11-262H14.5 NDUFC2-KCTD14 AURKA PPP6R3 PPAT CLPB FLAD1 CDCA8 CROCCP4 AFG2A C12orf57 AL358852.1 POLR3B VIM EXOC6B
AUNIP RP11-302M6.4 OTP TEAD4 UBE2S BUB1 FHL2 SLC4A7 CLTA SINHCAF TEDC1 KREMEN2 CCDC140 TOE1 YBX3 PPOX IQGAP3 SDHAF4 MAGOH CTNNBL1 FAM43B THADA EZH2 TRIM37 L3HYPDH
